Organism: Homo sapiens
Source: Enrichr library Tabula Sapiens
Set type: marker genes of a cell type
Resource: https://tabula-sapiens-portal.ds.czbiohub.org/

Genes (100):
ACTG1, B2M, BTG1, CXCR4, EEF1A1, EEF1B2, EIF1, FAU, FTH1, FTL, GAPDH, H3-3B, HLA-A, HLA-B, HSP90AA1, HSPA8, IL32, JUND, MT-ATP6, MT-CO1, MT-CO2, MT-CO3, MT-CYB, MT-ND3, MT-ND4,
NACA, PFN1, PTMA, RACK1, RPL10A, RPL11, RPL12, RPL13A, RPL14, RPL15, RPL18, RPL18A, RPL19, RPL21, RPL23A, RPL26, RPL27, RPL27A, RPL28, RPL29, RPL3, RPL30, RPL32, RPL34, RPL35,
RPL35A, RPL36, RPL37, RPL37A, RPL38, RPL39, RPL41, RPL5, RPL6, RPL7A, RPL8, RPL9, RPLP0, RPLP1, RPLP2, RPS11, RPS13, RPS14, RPS15, RPS15A, RPS16, RPS18, RPS19, RPS2, RPS21,
RPS23, RPS24, RPS25, RPS27, RPS27A, RPS28, RPS29, RPS3, RPS3A, RPS4X, RPS5, RPS6, RPS7, RPS8, RPS9, RPSA, S100A4, SRGN, TMSB10, TMSB4X, TPT1, TSC22D3, TXNIP, UBA52, ZFP36L2

Set: Lymph Node-regulatory T Cell
